Organism: Homo sapiens
Source: Enrichr library lncHUB lncRNA Co-Expression
Set type: genes whose expression correlates most with the named gene across public RNA-seq samples
Resource: https://amp.pharm.mssm.edu/lnchub/

Genes (100):
OR8D2, INMT, RTL4, GPR137C, TSC22D1, ZNF667, PHF1, ZC2HC1A, LDOC1, ICA1L, ARMCX2, NPIPA5, NPIPA2, NXF1, ARMCX6, TSPYL2, DCSTAMP, ZNF430, OR52E5, CRTC1, SNX1, TRPC5, OSGEP, GRK4, ZBED2,
BEX2, TLE5, ZNF211, ARMCX4, MGAT4C, NHSL2, CCL25, GLRA1, DOCK3, ATP6AP1L, LCN12, WDR86, SPACA6, TXNDC8, EPHB6, ZSCAN18, ZNF182, RTL5, EPOR, FRA10AC1, OR10D3, ZMAT1, LCN8, ZNF10, BOLL,
CRYGN, BMAL1, APBB3, NPIPA8, LRP2BP, LONRF2, LCN6, LRTM2, OR8G1, SLIT3, DTX4, LUC7L, IKZF2, GUCY2F, DALRD3, LINC02881, RIPPLY1, RIC3, KRTAP5-10, GABRB2, YPEL1, C4orf50, UNC5C, ZNF626, SPRY3,
DAPK2, LCN10, SGSM1, TCERG1L, KSR2, NPC2, LRP5L, NPIPA7, CIRBP, PSMB11, MSANTD2, PCNX2, RNF146, FAM120C, GLCCI1, ZNF177, NOD1, ARMCX3, ECRG4, ZNF540, NEIL1, ZNF682, BEX4, NPIPA9, ZCCHC12

Gene list: LINC01933
